Regulator: Nfx1 (nuclear transcription factor, X-box binding 1)
Species: Mus musculus
Database: RegNetwork

Targets (1):
- Ndn (necdin, MAGE family member)
